Phenotype: abnormal extraembryonic endoderm morphology
Species: Mus musculus
Database: Mouse Genome Informatics, Mammalian Phenotype annotations of single-gene genotypes
Description: any structural anomaly of the derivative of the hypoblast cells that migrate into the blastocyst cavity, and line the cavity, giving rise to the primary and definitive yolk sacs; the extraembryonic endoderm fills the remaining cavity of the blastocyst
Identifier: MP:0014136
Parent terms: is a abnormal extraembryonic tissue morphology

Genes whose perturbation gives this phenotype (1):
- Fdxr (ferredoxin reductase): Fdxr<tm1Xch>/Fdxr<tm1Xch> PMID:28747430
